# IFN alpha signaling

Organism: Homo sapiens
Source: INOH, ConsensusPathDB

Genes (21):
- IRF9 (interferon regulatory factor 9)
- IFNA21 (interferon alpha 21)
- IFNAR2 (interferon alpha and beta receptor subunit 2)
- IFNA6 (interferon alpha 6)
- IFNA8 (interferon alpha 8)
- STAT2 (signal transducer and activator of transcription 2)
- IFNA17 (interferon alpha 17)
- IFNA1 (interferon alpha 1)
- STAT1 (signal transducer and activator of transcription 1)
- JAK1 (Janus kinase 1)
- IFNA4 (interferon alpha 4)
- STAT3 (signal transducer and activator of transcription 3)
- IFNA5 (interferon alpha 5)
- IFNA7 (interferon alpha 7)
- IFNAR1 (interferon alpha and beta receptor subunit 1)
- IFNA13 (interferon alpha 13)
- IFNA14 (interferon alpha 14)
- IFNA16 (interferon alpha 16)
- TYK2 (tyrosine kinase 2)
- IFNA10 (interferon alpha 10)
- IFNA2 (interferon alpha 2)
